Relations of Homo sapiens KBTBD6 in curated interaction databases, through Pathway Commons

KBTBD6 interacts with ABT1 (BioGRID) [PMID 33961781]; ALX3 (IntAct/BioGRID) [PMID 28514442, 33961781]; AP2M1 (BioGRID) [PMID 26186194]; APOBEC3C (BioGRID) [PMID 33961781]; ARGLU1 (IntAct) [PMID 30698747]; ARIH1 (IntAct/BioGRID) [PMID 27565346, 28514442, 33961781]; AZU1 (BioGRID) [PMID 26186194, 33961781]; BHLHA15 (BioGRID) [PMID 33961781]; C9orf78 (BioGRID) [PMID 35241646]; CAVIN1 (BioGRID) [PMID 33961781]; CDX1 (IntAct/BioGRID) [PMID 28514442, 33961781]; CEP128 (IntAct/BioGRID) [PMID 26638075]; CLEC16A (BioGRID) [PMID 36538041]; CLEC3A (IntAct/BioGRID) [PMID 28514442, 33961781]; COPS5 (IntAct/BioGRID) [PMID 21145461]; CT45A5 (BioGRID) [PMID 33961781]; CTSG (BioGRID) [PMID 33961781]; CUL3 (IntAct/BioGRID) [PMID 19295130, 21145461, 25684205, 28514442, 30190310, 33961781 and 3 more]; DCUN1D1 (IntAct/BioGRID) [PMID 21145461]; DEF6 (BioGRID) [PMID 26186194]; DGKZ (BioGRID) [PMID 33961781]; DNAJA2 (BioGRID) [PMID 33961781]; DOK4 (IntAct/BioGRID) [PMID 26186194, 28514442, 33961781]; DRD2 (BioGRID) [PMID 32572597]; EPB41L5 (BioGRID) [PMID 33961781].
KBTBD6 interacts with FBXL17 (IntAct/BioGRID) [PMID 30190310]; FGF12 (BioGRID) [PMID 33961781]; FOSL2 (BioGRID) [PMID 26186194]; FOXS1 (BioGRID) [PMID 26186194]; GABARAP (IntAct/BioGRID) [PMID 20562859, 25684205]; GABARAPL1 (IntAct/BioGRID) [PMID 20562859, 25684205]; GABARAPL2 (IntAct/BioGRID) [PMID 20562859, 25684205]; GNLY (BioGRID) [PMID 33961781]; GREM2 (BioGRID) [PMID 33961781]; H2BC10 (IntAct/BioGRID) [PMID 25281560, 34079125]; H2BC4 (IntAct/BioGRID) [PMID 25281560, 34079125]; H2BC6 (IntAct/BioGRID) [PMID 25281560, 34079125]; H2BC7 (IntAct/BioGRID) [PMID 25281560, 34079125]; H2BC8 (IntAct/BioGRID) [PMID 25281560, 34079125]; HGF (BioGRID) [PMID 33961781]; HOXB6 (BioGRID) [PMID 33961781]; HTRA2 (IntAct/BioGRID) [PMID 31617661]; IL17B (BioGRID) [PMID 33961781]; IMMP2L (IntAct/BioGRID) [PMID 31617661]; INO80E (BioGRID) [PMID 33961781]; KBTBD7 (IntAct/BioGRID) [PMID 20562859, 25684205, 26496610, 28514442, 33961781, 33990333]; KLF16 (IntAct/BioGRID) [PMID 35140242]; KLHL29 (BioGRID) [PMID 24778252]; LLGL2 (IntAct/BioGRID) [PMID 28514442, 33961781]; LMNA (IntAct/BioGRID) [PMID 29568061, 34079125].
KBTBD6 interacts with LMNB1 (BioGRID) [PMID 34079125]; LMO2 (IntAct/BioGRID) [PMID 28514442, 33961781]; LUC7L (BioGRID) [PMID 26186194]; MAGEE1 (BioGRID) [PMID 33961781]; MAP1LC3B (IntAct/BioGRID) [PMID 20562859, 25684205]; MAP1LC3C (IntAct/BioGRID) [PMID 20562859, 25684205]; MEAF6 (IntAct/BioGRID) [PMID 28514442, 33961781]; MRPL18 (BioGRID) [PMID 33961781]; MRPS24 (BioGRID) [PMID 33961781]; MRPS25 (BioGRID) [PMID 33961781]; NEDD8 (IntAct/BioGRID) [PMID 21145461]; NFKBIL1 (BioGRID) [PMID 33961781]; NIFK (BioGRID) [PMID 33961781]; NOG (BioGRID) [PMID 33961781]; NUDCD3 (IntAct/BioGRID) [PMID 25036637]; OSBPL9 (IntAct/BioGRID) [PMID 19615732]; PARD6B (BioGRID) [PMID 26186194]; PCMT1 (IntAct/BioGRID) [PMID 26186194, 28514442, 33961781]; PLCD4 (BioGRID) [PMID 33961781]; PPP1R21 (IntAct/BioGRID) [PMID 28514442, 33961781]; RBFA (IntAct/BioGRID) [PMID 28514442, 33961781]; RBX1 (BioGRID) [PMID 25684205, 33961781]; RECQL4 (BioGRID) [PMID 29229926]; RPL10 (BioGRID) [PMID 33961781]; RPL11 (BioGRID) [PMID 33961781].
KBTBD6 interacts with RPL13A (BioGRID) [PMID 33961781]; RPL31 (BioGRID) [PMID 33961781]; RPL36AL (BioGRID) [PMID 33961781]; RPS19BP1 (IntAct/BioGRID) [PMID 28514442, 33961781]; RPUSD4 (BioGRID) [PMID 33961781]; SRP14 (BioGRID) [PMID 33961781]; SURF2 (BioGRID) [PMID 33961781]; TAX1BP3 (BioGRID) [PMID 33961781]; TERF2IP (BioGRID) [PMID 34079125]; TFPT (BioGRID) [PMID 33961781]; TIAM1 (BioGRID) [PMID 25684205]; TMPO (BioGRID) [PMID 34079125]; TRMT10B (BioGRID) [PMID 26186194]; TULP3 (BioGRID) [PMID 33187986]; TXNIP (IntAct/BioGRID) [PMID 28514442, 33961781]; UBE2M (IntAct/BioGRID) [PMID 28514442, 33961781]; ZFP41 (BioGRID) [PMID 26186194]; ZNF414 (BioGRID) [PMID 33961781]; ZNF524 (BioGRID) [PMID 33961781]; ZNF562 (BioGRID) [PMID 26186194]; ZNF574 (IntAct/BioGRID) [PMID 28514442, 33961781]; ZNF653 (BioGRID) [PMID 33961781]; ZSCAN26 (BioGRID) [PMID 26186194].